ascospore-type prospore
Saccharomyces cerevisiae S288C, Gene Ontology annotations

An immature spore undergoing development. The spore usually consists of nucleic acid, prospore membrane(s) that encase the nucleic acid, and ultimately a cell wall that covers the membrane(s). This type of spore is observed in ascospore-forming fungi.

Identifier: GO:0042764
Parent terms: is a intracellular immature spore
Child terms with annotated genes: prospore membrane (79)
Aspect: cellular component
Evidence codes: IDA direct assay; IEA electronic annotation

Genes annotated directly (4):
- CDC10 (septin CDC10): located in, IDA PMID:18701287
- CDA2 (chitin deacetylase CDA2): located in, IEA
- CDA1 (chitin deacetylase CDA1): located in, IEA
- DIT1 (Dit1p): located in, IDA PMID:32503197

Further genes annotated to more specific terms (77):
- ADY3 (Ady3p)
- AKL1 (serine/threonine protein kinase AKL1)
- APS2 (Aps2p)
- BEM2 (GTPase-activating protein BEM2)
- BIL2 (Bil2p)
- BNI1 (formin BNI1)
- BUD2 (GTPase-activating protein BUD2)
- BUD6 (formin-mediated actin nucleation enhancer)
- CBK1 (serine/threonine protein kinase CBK1)
- CDC11 (septin CDC11)
- CDC12 (septin CDC12)
- CDC3 (septin CDC3)
- CHS3 (chitin synthase CHS3)
- CHS7 (Chs7p)
- CSR1 (Csr1p)
- CWP1 (Cwp1p)
- DON1 (Don1p)
- DTR1 (Dtr1p)
- EXO70 (GTP-Rho binding exocyst subunit EXO70)
- EXO84 (exocyst subunit EXO84)
- FLR1 (Flr1p)
- GIP1 (protein phosphatase regulator GIP1)
- GSC2 (1,3-beta-glucan synthase GSC2)
- HOS3 (histone deacetylase)
- HUL4 (putative E3 ubiquitin-protein ligase HUL4)
- IRC10 (Irc10p)
- KEL1 (Kel1p)
- LDS1 (Lds1p)
- LDS2 (Lds2p)
- MIP6 (Mip6p)
- MPC54 (Mpc54p)
- MSO1 (Mso1p)
- OSW1 (Osw1p)
- OSW2 (Osw2p)
- PES4 (Pes4p)
- RGD1 (GTPase-activating protein RGD1)
- RRT5 (Rrt5p)
- RRT8 (Rrt8p)
- SEC15 (Rab GTPase-binding exocyst subunit SEC15)
- SEC3 (GTP-Rho binding exocyst subunit SEC3)
- SEC5 (exocyst subunit SEC5)
- SEC6 (SNARE-binding exocyst subunit SEC6)
- SEC8 (exocyst subunit SEC8)
- SGA1 (glucan 1,4-alpha-glucosidase)
- SHC1 (Shc1p)
- SHS1 (septin SHS1)
- SMA1 (Sma1p)
- SMA2 (Sma2p)
- SMK1 (mitogen-activated protein kinase SMK1)
- SNC1 (SNAP receptor SNC1)
- SNC2 (SNAP receptor SNC2)
- SPO1 (putative carboxylic ester hydrolase)
- SPO14 (phospholipase D)
- SPO19 (Spo19p)
- SPO20 (Spo20p)
- SPO21 (Spo21p)
- SPO24 (Spo24p)
- SPO71 (Spo71p)
- SPO73 (Spo73p)
- SPR1 (glucan 1,3-beta-glucosidase)
- SPR28 (septin SPR28)
- SPR3 (septin SPR3)
- SPS1 (putative serine/threonine protein kinase SPS1)
- SSO1 (syntaxin)
- SSO2 (syntaxin)
- SSP1 (Ssp1p)
- SSP2 (Ssp2p)
- SYP1 (Syp1p)
- VPS13 (membrane morphogenesis protein VPS13)
- YAP1801 (Yap1801p)
- YAP1802 (Yap1802p)
- YFL040W (uncharacterized protein)
- YGL138C (uncharacterized protein)
- YGR266W (uncharacterized protein)
- YNL018C (uncharacterized protein)
- YNL019C (uncharacterized protein)
- YSW1 (Ysw1p)
